PC-14
Homo sapiens, Harmonizome dataset COSMIC Cell Line Gene Mutation Profiles

Set type: cell line
Association: gene-cell line associations by mutation of gene in cell line
Measurement: gene mutation by data aggregation

Genes (560):
ABAT, ABCA12, ABCA13, ABCA4, ABCB1, ABCC6, ABCD4, ABHD1, ABI3BP, ABL1, ACBD5, ACSL6, ACSS1, ACTA1, ACTR8, ACY3, ADCY5, ADCY7, ADCY9, ADD2, ADGB, ADRB2, AGBL2, AGO1, AGTR2,
AHI1, AIP, AK7, AK9, AKAP9, ALPG, ALS2, ANKRD11, ANKRD31, APCDD1L, APOB, ARHGEF2, ATP10A, ATP10D, ATP1A3, ATP8B4, AUTS2, AXDND1, B9D1, BAHCC1, BBS1, BCAS3, BCAT1, BCKDHB, BFSP2,
BICC1, BLM, BMP10, BMP2, BRD1, BRD10, BRS3, C2CD3, CA6, CABP5, CACHD1, CACNA1C, CASP8AP2, CBLC, CBX1, CBX2, CC2D1B, CCDC102A, CCDC142, CCDC160, CCDC40, CCDC74B, CCN4, CCND2, CCNL2,
CCR8, CDC27, CDC5L, CDH17, CDH18, CDH23, CDKN2A, CELSR2, CEP162, CERT1, CFHR1, CHAF1A, CHAT, CHRNA6, CIC, CIMIP4, CLIC1, CLIC3, CLIP3, CLSTN2, CMYA5, CNGA2, CNKSR2, CNTFR, CNTN3,
COL14A1, COL20A1, COL24A1, COL4A2-AS2, CPEB1, CPEB4, CPSF1, CRIPAK, CRNN, CRTC1, CRYBG1, CSF3R, CSRNP1, CSRP3, CSTF2T, CTDSPL2, CTNNA3, CTPS2, CTSF, CWF19L2, CYB5D2, CYFIP1, CYP2A7, DACH1, DCAF12L2,
DCHS2, DCLK2, DDX12P, DDX4, DENND5B, DHX35, DIDO1, DIP2C, DISP2, DLG4, DNAAF3, DNAH17, DNAH8, DNAH9, DNAL1, DNMT1, DNTTIP2, DOCK9, DOLK, DOLPP1, DPP10, DPPA2, DPYSL5, DSP, DST,
DSTYK, DTHD1, DTX3L, DYSF, EFCC1, EGFR, ELFN1, EML2, EP400, EPHA5, EPPK1, ERBIN, EVI5L, EXOSC10, EYA2, F8, FADS3, FAM171A1, FAM24A, FANCM, FARS2, FAT2, FAT3, FBLN2, FBN3,
FBP2, FBXW5, FCGBP, FGA, FILIP1, FLG, FLNB, FMO3, FOCAD, FOXR2, FPGT, FRY, FSTL4, FYRD1, GABRA5, GADD45B, GAREM1, GASK1A, GCN1, GET4, GGA1, GLRA4, GNB3, GNPAT, GOLGA4,
GRIK2, GRK2, GRM3, GTF2I, H2AC11, HAS1, HEPHL1, HGFAC, HINT3, HIP1R, HIRIP3, HLA-C, HMGCS1, HNF4G, HOXC11, HOXD1, HP1BP3, HR, HSF1, HSPA6, HSPG2, IARS1, IFT80, IGLL1, IL13RA2,
IL17A, IL17RE, IL2RB, ILDR1, ILF2, INHBE, INO80, INO80E, INTS10, IQGAP2, ITIH6, ITSN2, JAM2, KAZN, KCNH8, KCNJ12, KCNJ3, KIAA1549, KIF5A, KMT2D, KRR1, KRT2, KRT3, KRT6B, KRT7,
KRT85, KRT8P11, KRTAP10-6, KRTAP19-5, KRTAP5-10, KRTAP9-8, L3MBTL4, LAMA1, LAMA2, LAMP2, LENG9, LILRB5, LIPC, LMLN, LRCH2, LRCH3, LRP1, LRP1B, LRRC4B, LRRC7, LYSMD3, MAEL, MAN2A2, MAPKAPK5, MARK3,
MAST1, MAST2, MAST4, MDC1, MDN1, MGAM, MGAT5B, MLPH, MMP19, MMP3, MROH7, MS4A8, MUC15, MUC16, MUC17, MUC19, MUC4, MYBPC1, MYH1, MYH2, MYH8, MYLK, MYO18A, MYO7B, MYO9B,
MYT1L, NAALADL2, NACA, NADSYN1, NAV1, NCOA3, NDUFS1, NEFM, NID1, NISCH, NKAP, NLGN4X, NLRP13, NLRP2, NMRK1, NSD3, NT5E, NUAK1, NUP205, OAS2, OBSCN, OCM2, OPA1, OPA3, OR11A1,
OR13J1, OR1G1, OR1S2, OR2A4, OR2G3, OR4C12, OR52R1, OR5H14, OR5H15, OR5I1, OR8B8, OR8K5, OTOG, OTOGL, PADI1, PALD1, PAPSS1, PBRM1, PCBP1, PCDHB18P, PCMTD2, PDE4B, PDK1, PDP1, PDZD2,
PDZK1IP1, PEAR1, PEX13, PHACTR3, PHF21A, PKD1L1, PKD2L1, PLCE1, PLEKHA4, PLEKHH2, PLXNA4, PNKD, PNPLA1, PODXL2, POLR3A, PPARGC1A, PPFIA2, PPP6R3, PRAM1, PRAMEF1, PREX1, PRH2, PRKCA, PRMT5, PRMT6,
PRR14, PRR23C, PRRC2A, PTCH2, PTGIR, PTOV1, PTPN3, PTPN5, PTPRN2, PUM2, QTRT2, RAPGEFL1, RBM19, RBP3, RBPJ, RELN, RETSAT, REV1, RFPL1, RFPL3, RFXANK, RGS12, RGS17, RHO, RHOXF2,
RIMBP2, RMND1, RNF38, RNF6, RPAP1, RPL21P44, RREB1, RSPH4A, RSPH6A, RTTN, RUBCN, RYR1, RYR3, S1PR2, SALL2, SCN11A, SDF4, SEC16A, SEC24B, SEL1L3, SELPLG, SEMA3B, SEPTIN14, SERF2, SF3B3,
SGCD, SGK2, SH2D4A, SHROOM2, SHROOM3, SIDT2, SIGLEC8, SIPA1L3, SKAP2, SLAMF6, SLC13A3, SLC16A7, SLC17A1, SLC27A5, SLC2A3, SLC2A8, SLC35F3, SLC37A3, SLC39A4, SLC52A1, SLC5A12, SLC6A11, SLC6A6, SLCO4C1, SLIT3,
SMPDL3A, SNAPC4, SPANXD, SPATA31D1, SPATA31D4, SPATA31F1, SPATA31F2P, SPG21, SPOCD1, SPTA1, SPTBN2, SREBF1, STAT2, STX1A, STXBP5L, SULF1, SVOPL, SYNJ2, TBXAS1, TEX11, THADA, THBD, THSD4, TLL1, TMEM132E,
TMEM17, TMEM205, TMEM8B, TNFRSF11B, TNK2, TOGARAM1, TP53, TP53BP2, TRIB3, TRIM6, TRPM3, TRPM6, TTLL4, TTLL5, TTN, TWF2, UBC, UBN1, UGT1A5, URGCP, USH2A, USP20, USP38, USP43, USP8,
VCAN, VPS13A, VPS13B, VPS13C, VSTM1, VSTM5, VSX1, VWF, WAPL, WDFY4, WDR33, WDR91, WFDC3, WNK2, WNT5A, WWP2, XAB2, XRN2, YEATS2, ZBTB16, ZBTB7A, ZBTB7C, ZC3H3, ZC3H4, ZC3H7B,
ZFAT, ZNF112, ZNF16, ZNF208, ZNF232, ZNF236, ZNF280B, ZNF284, ZNF33B, ZNF365, ZNF385D, ZNF391, ZNF404, ZNF449, ZNF510, ZNF516, ZNF546, ZNF586, ZNF587, ZNF610, ZNF646, ZNF658, ZNF665, ZNF7, ZNF729,
ZNF730, ZNF793, ZNF800, ZNF805, ZNF92, ZP3, ZP4, ZSCAN2, ZSCAN20, ZSCAN5B
